BIOCARTA_TNFR2_PATHWAY
Homo sapiens, MSigDB C2, Enrichment Map gene sets

Genes (16):
- CHUK (component of inhibitor of nuclear factor kappa B kinase complex)
- ELP1 (elongator acetyltransferase complex subunit 1)
- IKBKB (inhibitor of nuclear factor kappa B kinase subunit beta)
- IKBKG (inhibitor of nuclear factor kappa B kinase regulatory subunit gamma)
- MAP3K1 (mitogen-activated protein kinase kinase kinase 1)
- MAP3K14 (mitogen-activated protein kinase kinase kinase 14)
- NFKB1 (nuclear factor kappa B subunit 1)
- NFKBIA (NFKB inhibitor alpha)
- RELA (RELA proto-oncogene, NF-kB subunit)
- RIPK1 (receptor interacting serine/threonine kinase 1)
- TANK (TRAF family member associated NFKB activator)
- TNFAIP3 (TNF alpha induced protein 3)
- TNFRSF1B (TNF receptor superfamily member 1B)
- TRAF1 (TNF receptor associated factor 1)
- TRAF2 (TNF receptor associated factor 2)
- TRAF3 (TNF receptor associated factor 3)
